# arih1

Organism: Danio rerio
Source: FishEnrichr library GO Biological Process 2018
Set type: genes annotated to a Gene Ontology biological process

Genes (30):
- tnfaip3 (tumor necrosis factor, alpha-induced protein 3)
- wwp2 (WW domain containing E3 ubiquitin protein ligase 2)
- nedd4l (NEDD4 like E3 ubiquitin protein ligase)
- psmd3 (proteasome 26S subunit, non-ATPase 3)
- sharpin (SHANK-associated RH domain interacting protein)
- dtl (denticleless E3 ubiquitin protein ligase adapter)
- trim71 (tripartite motif containing 71, E3 ubiquitin protein ligase)
- psmd1 (proteasome 26S subunit, non-ATPase 1)
- rnf8 (ring finger protein 8, E3 ubiquitin protein ligase)
- shrprbck1r (sharpin and rbck1 related)
- klhl30 (kelch like family member 30)
- wwp1 (WW domain containing E3 ubiquitin protein ligase 1)
- klhl29 (kelch like family member 29)
- klhl21 (kelch like family member 21)
- rnf7 (ring finger protein 7)
- klhl35 (kelch-like family member 35)
- psmd6 (proteasome 26S subunit, non-ATPase 6)
- psmd8 (proteasome 26S subunit, non-ATPase 8)
- arih2 (ariadne homolog 2 (Drosophila))
- psmd7 (proteasome 26S subunit, non-ATPase 7)
- psmc5 (proteasome 26S subunit, ATPase 5)
- spsb1 (splA/ryanodine receptor domain and SOCS box containing 1)
- stub1 (STIP1 homology and U-Box containing protein 1)
- adrm1 (ADRM1 26S proteasome ubiquitin receptor)
- nedd4a (NEDD4 E3 ubiquitin protein ligase a)
- rnf5 (ring finger protein 5)
- klhl3 (kelch like family member 3)
- klhl20 (kelch like family member 20)
- klhl23 (kelch like family member 23)
- rnf185 (ring finger protein 185)
